# 19325563-Table2a

Organism: Homo sapiens
Source: Harmonizome dataset GeneSigDB Published Gene Signatures
Set type: PubMedID
Association: gene-PubMedID associations by PubMedID of publication reporting gene signature
Measurement: association by data aggregation

Genes (14):
ACTA1 AQP7 AVPI1 CCN2 CFH FGF1 GPD1 MAGT1 MAOA RHOQ SLC3A1 SLFN12 TOB1 TRAK2

Study: PMID:19325563
Link: http://genesigdb.org/genesigdb/signaturedetail.jsp?signatureId=19325563-Table2a
